# GO0002244 hemopoietic progenitor cell differentiation

Organism: Mus musculus
Source: miEAA, miRWalk GO mature

microRNAs (11):
- mmu-miR-106b-5p
- mmu-miR-124-3p
- mmu-mir-137
- mmu-miR-17-5p
- mmu-miR-181a-5p
- mmu-miR-195a-5p
- mmu-miR-20a-5p
- mmu-miR-30a-5p
- mmu-miR-503-5p
- mmu-miR-7b-5p
- mmu-miR-9-5p
